endoplasmic reticulum-Golgi intermediate compartment membrane
Dictyostelium discoideum, Gene Ontology annotations

The lipid bilayer surrounding any of the compartments of the endoplasmic reticulum (ER)-Golgi intermediate compartment system.

Identifier: GO:0033116
Synonyms: ER-Golgi intermediate compartment membrane
Parent terms: is a bounding membrane of organelle; part of endoplasmic reticulum-Golgi intermediate compartment
Aspect: cellular component
Evidence codes: IEA electronic annotation

Genes annotated directly (3):
- DDB_G0280993 (DUF1692 family protein): located in, IEA
- ergic3 (endoplasmic reticulum-golgi intermediate compartment protein 3): located in, IEA
- DDB_G0269942 (hypothetical protein): located in, IEA
